CALR (Homo sapiens): relations recorded in MSigDB transcription factor motif sets

CALR has its expression controlled by CBFA2T2; CBFA2T3; CEBPA [PMID 32623605]; EGR1; EGR2; EGR3; ETS2; RUNX1; SP1; SREBF1; STAT4; STAT5A; VSX1; ZIC2.